SERPINI1 (Homo sapiens): relations recorded in curated interaction databases

SERPINI1 interacts with DEDD (IntAct) [PMID 20195357]; ELANE (BioGRID) [PMID 33961781]; FURIN (BioGRID) [PMID 33961781]; HNF4A (BIND) [PMID 14988562]; MAX (BIND) [PMID 12808131]; ONECUT1 (BIND) [PMID 14988562]; OS9 (BioGRID) [PMID 24795221]; PLAT (BioGRID/HPRD) [PMID 12354288]; PLG (HPRD) [PMID 12228252]; PRNP (IntAct/BioGRID) [PMID 29791485]; ST14 (BioGRID) [PMID 33961781]; TAF1 (BIND) [PMID 12808131]; TGOLN2 (BioGRID) [PMID 35696571]; TSC2 (IntAct/BioGRID) [PMID 21653829].